Organism: Homo sapiens
Source: Enrichr library GTEx Tissues V8 2023
Set type: genes expressed above or below average in a tissue or tissue sample
Resource: https://gtexportal.org/home/

Up-regulated or higher (100):
ACAN, ACTA2, ACTN4, ADARB1, ADIRF, ADRA2C, AMIGO2, ARHGEF17, ARHGEF39, ATL3, AVPR1A, C11orf96, C12orf75, CDH6, CHSY3, CLIC4, CNTN4, COL14A1, COL18A1, COMP, CPED1, CRLF1, CRTAC1, CRTC3, CSPG4,
CSRP2, DACT3, DSTN, EFHD1, ELL2, ENAH, FBLIM1, FHL5, FOXC1, FOXC2, FOXL1, FRY, HEY2, HTR1B, ID2, IGFBP7, ITGA5, JAG1, JAK2, KCNA5, KCNAB1, KCTD10, KLHL26, LMOD1, LPP,
MAP7D3, MBNL1, MCAM, MSRB3, MUSTN1, MYBL1, MYO1D, NKD1, NOTCH3, NTF3, NTRK3, P2RX1, PDK3, PLEKHG3, PLS3, PPP1R14A, PRELP, PRKG1, RASL12, RASSF3, RCAN2, RERGL, RHOB, RNF180, ROCK1,
ROR1, RSU1, SDK1, SH3BGRL, SH3RF3, SMAD7, SMIM10, SMURF1, SORBS2, SPOPL, TAGLN, TASP1, TBX18, TBXA2R, TGM2, TLN1, TMEM181, TMEM47, TNC, TNS1, TRABD2B, USP35, WDR1, WTIP, ZFHX3

Gene set: Artery - Tibial Male 40-49
